GO term: RNA polymerase II general transcription initiation factor binding
Species: Macaca mulatta
Database: Gene Ontology annotations
Description: Binding to a basal RNA polymerase II transcription factor, any of the factors involved in formation of the preinitiation complex (PIC) by RNA polymerase II and defined as a basal or general transcription factor.
Identifier: GO:0001091
Synonyms: RNA polymerase II basal transcription factor binding
Parent terms: is a RNA polymerase II complex binding; is a general transcription initiation factor binding
Child terms with annotated genes: TFIIB-class transcription factor binding (4); TFIID-class transcription factor complex binding (8); TFIIF-class transcription factor complex binding (1); TFIIH-class transcription factor complex binding (3)
Aspect: molecular function
Evidence codes: IEA electronic annotation

Genes annotated directly: enables, IEA (6):
- AR (androgen receptor)
- DRAP1 (DR1 associated protein 1)
- GTF2A1 (general transcription factor IIA subunit 1)
- GTF2A2 (general transcription factor IIA subunit 2)
- TAF1 (TATA-box binding protein associated factor 1)
- TBP (TATA-box binding protein)

Further genes annotated to more specific terms (15):
- AHR (aryl hydrocarbon receptor)
- CTDP1 (CTD phosphatase subunit 1)
- ERCC1 (ERCC excision repair 1, endonuclease non-catalytic subunit)
- ERCC4 (ERCC excision repair 4, endonuclease catalytic subunit)
- ESR1 (estrogen receptor 1)
- FBL (fibrillarin)
- FOXF2 (forkhead box F2)
- GTF2E2 (general transcription factor IIE subunit 2)
- HNRNPU (heterogeneous nuclear ribonucleoprotein U)
- NOP58 (NOP58 ribonucleoprotein)
- RUVBL1 (RuvB like AAA ATPase 1)
- TAF7 (TATA-box binding protein associated factor 7)
- TCF4 (transcription factor 4)
- TP53 (tumor protein p53)
- ZNHIT6 (zinc finger HIT-type containing 6)
